Pathway: EPO
Species: Mus musculus
Database: Institute of Bioinformatics, Enrichment Map gene sets
Note: members projected from human orthologs

Genes (31):
Foxo4, Ptpn11, Mapk3, Sgk1, Mapk1, Irs2, Sh2b2, Stat5b, Nos3, Jun, Akt1, Map2k2, Stat5a, Syk, Braf, Crkl, Gab1, Hcls1, Stat3, Mtor, Vav1, Map2k1, Rps6ka5, Raf1, Jak2,
Epor, Foxo3, H2bc7, Foxo1, Bad, Gsk3a
